Organism: Homo sapiens
Source: ChEA3, GTEx co-expression library
Content: the 300 genes whose expression follows the factor's most closely across GTEx samples

Co-expressed genes (300):
ZNF570, NECTIN3, TAF1A, POLK, C18orf54, CEP57L1, TMA16, CEP135, C8orf48, TMF1, TRMT5, PMS1, ZNF829, CAPRIN1, TNPO1, SNAPC1, STT3B, ZNF573, MORC2, RBM12B, LINC00452, CFAP97, ZNF891, TRAM2, GTF2H1,
CHML, VIRMA, KLHL9, ZNF677, POLH, ZNF572, IGF2BP1, GPX8, YY2, DESI2, ANKAR, CEP152, HEATR1, ZSCAN20, LYRM4-AS1, ANKRD61, GEMIN6, S1PR2, DIS3, ZNF567, C4orf46, CEP162, RBM27, MSL3B, TBCCD1,
KIAA0586, REST, SUV39H2, EXOSC3, ZMYM1, DIAPH3, ACTL6A, FANCM, ZNF578, ELAVL1, FAM114A2, NUDCD1, LNCTAM34A, IFT56, EDA2R, MTREX, ASCC3, TIPIN, PIBF1, GSTCD, MED7, JMJD1C-AS1, RHBDD1, TPR, ZNF311,
PRKD1, POGLUT2, ERCC4, LINC00703, RAI14, ASXL2, RSPRY1, SNAPC3, DCAF13, GLG1, TASOR, SEC24D, SGO2, CTAGE7P, TOPORS, C10orf88, ZNF624, EXT2, C19orf44, USP1, MEX3C, BBX, FN1, BLZF1, TASOR2,
GPR135, KPNB1, IPO5, GOPC, ZNF563, ASAP2, KIF18A, KIAA1586, NUP160, WDR5B, DNAJC13, C3orf38, HAUS6, SCAF11, FKBP7, MSC-AS1, KATNA1, IFT74, ZNF239, PRKDC, ESCO1, BRIP1, RPL26L1, G2E3, ST7L,
EXOSC9, GART, TFAM, RAD51D, GAS6-DT, ZWILCH, TRIP12, WWC2-AS2, ZNF280C, INVS, ZC3H14, RBM7, KIRREL1, UBTD2, ZBTB38, ZNF565, CALU, DCAF10, PACRGL, GMPS, STAM2, MOCS3, ZMYM4, IGF2BP3, SLC38A9,
ZNF264, FIP1L1, GPATCH2, SUPT3H, PGBD4, PBK, TRIP13, YBX1, CSNK1G1, ZBTB1, ZSCAN23, SMC6, NAV2-AS5, TRAM1, IFT70A, C4orf36, TPP2, HDAC2, AKR1E2, ERI2, PCDH18, VGLL3, ZNF623, HERC4, LRR1,
FCF1, KIF15, ZKSCAN4, ZPR1, PHOSPHO2, RCC1, FSIP1, ADNP, PJVK, CDCA2, ZCCHC9, ZNF28, MRPL42, DCBLD2, LINC00619, DNAJC14, PSMC3IP, MTDH, PDCD11, ZNF546, FBXO22, ZNF525, ADAM21, NUP35, INTS7,
OR7E12P, PCDHGB4, KIF23, THUMPD3, ADAT1, POLR3D, C12orf60, KLHL20, CMTR2, ZNF215, DNAJC21, RCN1, STT3A, COPB1, IFT70B, POLR3C, XPO1, ZSCAN29, POLR1B, FAP, PSMG1, MKRN2, UTP6, GNAS-AS1, MIS18A,
TWSG1, LTN1, CFAP300, USP37, ALMS1, SMC4, DNAJC10, MTFR1, DNAJC9-AS1, SLC24A1, GORAB, MED1, KIF2C, LEKR1, IRAK1BP1, TTK, BRIX1, C5orf34, INTS6, AFG2A, ADAMTS6, ZNF225, CATSPER2P1, NOL8, TAF2,
POLG2, GXYLT1, RECQL, CHEK1, PIP5K1A, FKBP10, CCDC18, GIGYF2, WBP2, DDX50, STK4-DT, THAP6, RALY-AS1, GANAB, SMC3, LINC00449, MMS22L, SPATA18, ZNF501, NUF2, PLK4, KCNV2, TMX3, XRRA1, MGA,
PRR16, EDRF1, CCT2, ARSJ, ANKRD50, ST7-OT4, METTL14, LAMA1, FBXO43, GPR176, ZSCAN12, TBX18-AS1, SEC31A, HYLS1, ZEB1-AS1, SEC22A, NUP155, GUSBP5, FBN1, CDC45, TXNRD3, CCNB2, PRRC1, ZNF322, CDC25C

Transcription factor: JRKL (JRK like)
